resistance to chemicals: decreased (D-glutamate(1-))
Saccharomyces cerevisiae S288C, Saccharomyces Genome Database phenotype annotations

Parent terms: is a resistance to chemicals: decreased

Genes whose perturbation gives this phenotype (1):
- HPA3 (D-amino-acid N-acetyltransferase): null, classical genetics, similar phenotypes with other D-amino acids PMID:16362288
